Set: COR1
Organism: Saccharomyces cerevisiae
Source: YeastEnrichr library PPI Hubs BioGRID 2018
Set type: interaction partners of the named gene

Genes (115):
AIM19, AIM36, AIM39, ATP17, ATP5, BXI1, CAT5, CBP3, CBP4, COA3, COB, COQ9, COR1, COX1, COX11, COX12, COX13, COX14, COX15, COX16, COX2, COX26, COX4, COX5A, COX5B,
COX6, COX7, COX8, COX9, CYC1, CYT1, DCP2, FCF1, FMP25, FMP52, GEP3, GIS2, HRR25, LIP5, MAM33, MCR1, MDJ1, MDM38, MGM101, MGR2, MIA40, MIC60, MIH1, MMS22, MPC2,
MRA1, MRP13, MRP35, MRP51, MRP7, MRPL1, MRPL22, MRPL28, MRPL4, MRPL49, MRPS12, MRX14, MSS116, MSS18, NAB2, OM14, OMS1, PAM16, PAM18, PCL9, PET100, PET54, PET9, PTC7, PUF3,
QCR2, QCR6, QCR7, QCR8, QCR9, RCF1, RCF2, RCF3, RCI37, RCI50, RIP1, RML2, RPC82, RPN1, RPN10, RPN11, RPS16B, RVS167, SAM50, SBP1, SEC27, SEN15, SHY1, SIR3, SMK1,
SNP1, SSB2, SSC1, TEM1, TIF4631, TIM17, TIM21, TIM23, TIM50, TOM1, UBC, USB1, YHM2, YJU2, YLH47
